Organism: Drosophila melanogaster
Source: Alliance of Genome Resources curated wild-type expression

Genes expressed here (3):
- Vmat (Vesicular monoamine transporter): (pharate adult stage, immunohistochemistry) PMID:16189511
- ChAT (Choline acetyltransferase): (adult stage, immunohistochemistry) PMID:10441750
- ort (ora transientless): (adult stage, in situ reporter) PMID:18957224; (adult stage, in situ reporter) PMID:24507194; 1 more

Structure: medulla layer M1
Distal-most layer of the medulla. It is defined by the distal extent of the distal lamina monopolar neuron L1 arborization (Fischbach and Dittrich, 1989).
Identifier: FBbt:00003750
Synonyms: stratum M1
Parent terms: is a medulla layer; part of outer medulla
